neurodevelopmental disorder with cardiomyopathy, spasticity, and brain abnormalities
Mus musculus, Alliance of Genome Resources disease annotations

An mitochondrial metabolism disease characterized by global neurodevelopmental delay, severely impaired intellectual development, poor overall growth, spasticity of the lower limbs resulting in gait difficulties, and progressive hypertrophic cardiomyopathy or cardiac developmental anomalies that has material basis in homozygous or compound heterozygous mutation in the SHMT2 gene on chromosome 12q13.3.

Identifier: DOID:0070543
Synonyms: NEDCASB; SHMT2-RELATED CONDITION
Parent terms: is a cardiomyopathy; is a autosomal recessive disease; is a mitochondrial metabolism disease; is a Neurodevelopmental Disorders; is a Muscle Spasticity; is a amino acid metabolic disorder
Evidence codes: IEA electronic annotation

Associated genes (1):
- Shmt2 (serine hydroxymethyltransferase 2 (mitochondrial)): implicated via orthology, IEA based on SHMT2 (Hsa)
